MP_ABNORMAL_INTERFERON_BETA_SECRETION
Mus musculus, MSigDB 2026.2.Mm, Mammalian Phenotype Ontology

anomaly in the production or release of one of the type I interferons produced by fibroblasts in response to stimulation by live or inactivated virus or by double-stranded RNA with antiviral, antiproliferative, and immunomodulating activity

Exact source: MP:0008558

Members (55):
Aim2, Arhgef2, Atg9a, Cc2d1a, Ccdc50, Cd200r1, Cpsf6, Ddx19b, Ddx46, Dhx58, Hcfc2, Ifi204, Ifi207, Ifih1, Ifnar1, Ifnar2, Inpp5d, Irak4, Irf1, Irf7, Itgb2, Khsrp, Lrrc8e, Map3k8, Mavs,
Mex3c, Msr1, Nlrc5, Nlrx1, Otud3, Peli1, Ptgs2os, Pycard, Rnf115, Rnf122, Rnf39, Rsad2, Slc15a4, Sting1, Tbk1, Ticam1, Tlr3, Tlr4, Tlr9, Tradd, Tril, Trim13, Trim14, Trim29, Trim65,
Trim8, Ube2s, Usp20, Usp49, Znfx1
